double-strand break repair via nonhomologous end joining
Xenopus tropicalis, Gene Ontology annotations

The repair of a double-strand break in DNA in which the two broken ends are rejoined with little or no sequence complementarity. Information at the DNA ends may be lost due to the modification of broken DNA ends. This term covers instances of separate pathways, called classical (or canonical) and alternative nonhomologous end joining (C-NHEJ and A-NHEJ). These in turn may further branch into sub-pathways, but evidence is still unclear.

Identifier: GO:0006303
Synonyms: NHEJ
Parent terms: is a double-strand break repair
Child terms with annotated genes: double-strand break repair via alternative nonhomologous end joining (3)
Aspect: biological process
Evidence codes: IBA biological aspect of ancestor; IEA electronic annotation

Genes annotated directly (3):
- prkdc (protein kinase, DNA-activated, catalytic subunit): acts upstream of or within, IEA
- tp53bp1 (tumor protein p53 binding protein 1): acts upstream of or within, IEA
- xrcc1 (X-ray repair complementing defective repair in Chinese hamster cells 1): acts upstream of or within, IEA

Genes annotated directly: acts upstream of or within, IEA | involved in, IBA (5):
xrcc6 xrcc4 paxx nhej1 xrcc5

Genes annotated directly: involved in, IBA (10):
- dclre1a (DNA cross-link repair 1A)
- dclre1c (DNA cross-link repair 1C)
- dntt (DNA nucleotidylexotransferase)
- lig4 (ligase IV, DNA, ATP-dependent)
- mre11 (MRE11 homolog, double strand break repair nuclease)
- pnkp (polynucleotide kinase 3'-phosphatase)
- polb (polymerase (DNA directed), beta)
- poll (polymerase (DNA) lambda)
- polm (DNA polymerase mu)
- proser1 (proline and serine rich 1)

Further genes annotated to more specific terms (3):
lig3, polq, hmces
